Organism: Homo sapiens
Source: Harmonizome
Gene-disease associations curated from genetic association studies

## fat mass
disease cluster belonging to disease group metabolic (Genetic Association Database)
Genes: IL1A, IL1B, IL1R1, IL1RN

## heart failure; raeder-harbitz syndrome; takayasu arteritis
disease cluster belonging to disease group cardiovascular (Genetic Association Database)
Genes: HLA-A, HLA-B, HLA-DRB1

## paragangliomas, head and neck
Genes: SDHB, SDHC, SDHD

## acute-phase reaction
Genes: CRP

## carcinoma, squamous cell; diarrhea; esophageal neoplasms; nausea; neutropenia
disease cluster belonging to disease group cancer (Genetic Association Database)
Genes: KRAS

## gastritis, atrophic; helicobacter infections; precancerous conditions
disease cluster belonging to disease group infection (Genetic Association Database)
Genes: PTGS2

## diabetes mellitus type ii; diabetes mellitus, type 2; diabetic angiopathies; diabetic nephropathies; diabetic nephropathy; diabetic neuropathies
disease cluster belonging to disease group metabolic (Genetic Association Database)
Genes: ACE

## hemolytic uremic syndrome
Xref MGI. (Human Disease Ontology, DOID_12554)
Genes: CFH

## hepatitis b; hepatitis c; reperfusion injury
disease cluster belonging to disease group infection (Genetic Association Database)
Genes: IFNG, IL10, IL6, TGFB1, TNF

## lymphoma, b-cell; lymphoma, t-cell
disease cluster belonging to disease group cancer (Genetic Association Database)
Genes: IL1A, IL1B, IL1RN, PTGES, PTGS2, PTP4A1

## high inducibility of cytochrome p450 1a1 gene transcription
disease cluster belonging to disease group other (Genetic Association Database)
Genes: GSTM1

## beta-thalassemia major
Beta-thalassemia (BT) major is a severe early-onset form of BT (see this term) characterized by severe anemia requiring regular red blood cell transfusions. (Orphanet Rare Disease Ontology, Orphanet_231214)
Genes: F2, F5, MTHFR

## breast neoplasms; carcinoma; multiple sclerosis
disease cluster belonging to disease group cancer (Genetic Association Database)
Genes: CAV1

## alzheimer disease; alzheimer's disease; dementia; dementia, vascular
disease cluster belonging to disease group neurological (Genetic Association Database)
Genes: APOE

## hodgkin's disease
disease cluster belonging to disease group cancer (Genetic Association Database)
Genes: ATM, BCL2, GSTM1, GSTT1, HLA-DPB1, NFKBIA

## cardiovascular response to metoprolol
disease cluster belonging to disease group cardiovascular (Genetic Association Database)
Genes: ADRB1

## deafness, nonsyndromic
disease cluster belonging to disease group other (Genetic Association Database)
Genes: GJB2, SLC26A4, TMPRSS3

## duodenal ulcer; helicobacter infections; stomach ulcer
disease cluster belonging to disease group infection (Genetic Association Database)
Genes: CYP2C19

## asthma; dermatitis and eczema; anaphylaxis, food-related
disease cluster belonging to disease group immune (Genetic Association Database)
Genes: STAT6

## brain neoplasms; leukemia, myeloid, acute; neoplasms, second primary; precursor cell lymphoblastic leukemia-lymphoma
disease cluster belonging to disease group cancer (Genetic Association Database)
Genes: TPMT

## kidney diseases; vitamin a deficiency
disease cluster belonging to disease group renal (Genetic Association Database)
Genes: ALDH1A2, CYP26A1, CYP26B1, RET

## carcinoma, basal cell
Genes: MC1R, PADI6

## sulfonylurea or insulin treatment
disease cluster belonging to disease group metabolic (Genetic Association Database)
Genes: ABCC8

## schizophrenia; d-serine
disease cluster belonging to disease group psych (Genetic Association Database)
Genes: GRIN2A, GRIN2B

## alpha-thalassemia; anemia, hypochromic
disease cluster belonging to disease group hematological (Genetic Association Database)
Genes: HBA1, HBB

## apoplexy; hyperhomocysteinemia; ischemia; stroke; thrombosis
disease cluster belonging to disease group cardiovascular (Genetic Association Database)
Genes: MTHFR

## bone resorption; vitamin k deficiency
disease cluster belonging to disease group metabolic (Genetic Association Database)
Genes: APOE

## insulin; lipoprotein; lipids
disease cluster belonging to disease group metabolic (Genetic Association Database)
Genes: ENPP1

## aneurysm, ruptured; aortic aneurysm, abdominal
disease cluster belonging to disease group cardiovascular (Genetic Association Database)
Genes: IL10, IL1B, IL6, TNF

## cerebral infarction; diabetes complications; hemochromatosis; hypertension; intracranial arteriosclerosis; intracranial thrombosis
disease cluster belonging to disease group cardiovascular (Genetic Association Database)
Genes: HFE


Collection: GAD Gene-Disease Associations
